# positive regulation of macrophage activation

Organism: Macaca mulatta
Source: Gene Ontology annotations
Aspect: biological process
Evidence codes: IBA biological aspect of ancestor; IEA electronic annotation

Any process that stimulates, induces or increases the rate of macrophage activation.

Genes annotated directly (3):
- IL33 (interleukin 33): involved in, IBA; IEA
- KARS1 (lysyl-tRNA synthetase 1): involved in, IBA; IEA
- LBP (lipopolysaccharide binding protein): involved in, IEA; IBA

Genes annotated directly: involved in, IEA (11):
- CD200 (CD200 molecule)
- HAVCR2 (hepatitis A virus cellular receptor 2)
- IL13 (interleukin 13)
- IL33R (interleukin 33 receptor)
- IL4R (interleukin 4 receptor)
- PLA2G4A (phospholipase A2 group IVA)
- THBS1 (thrombospondin 1)
- TLR4 (toll like receptor 4)
- TLR6 (toll like receptor 6)
- TNIP2 (TNFAIP3 interacting protein 2)
- WNT5A (Wnt family member 5A)

Further genes annotated to more specific terms (4):
- STAP1 (signal transducing adaptor family member 1)
- TAFA3 (TAFA chemokine like family member 3)
- TREM2 (triggering receptor expressed on myeloid cells 2)
- TTBK1 (tau tubulin kinase 1)

Identifier: GO:0043032
Synonyms: positive regulation of macrophage polarization; up regulation of macrophage activation; up-regulation of macrophage activation; upregulation of macrophage activation
Parent terms: is a positive regulation of leukocyte activation; is a regulation of macrophage activation
Regulates: positively regulates macrophage activation
Child terms with annotated genes: positive regulation of microglial cell activation (4)
